NR2C2AP (Homo sapiens): relations recorded in curated interaction databases

NR2C2AP interacts with BAG3 (BioGRID) [PMID 23824909]; DDIT4L (IntAct/BioGRID) [PMID 32296183]; FKBP2 (BioGRID) [PMID 26344197]; HTT (IntAct) [PMID 32814053]; NR2C2 (IntAct/BioGRID/HPRD) [PMID 12486131]; REL (IntAct/BioGRID) [PMID 25416956, 32296183]; SLC16A3 (IntAct/BioGRID) [PMID 25416956]; TCF4 (IntAct/BioGRID) [PMID 25416956]; TEPSIN (IntAct/BioGRID) [PMID 32296183]; VPS52 (IntAct/BioGRID) [PMID 32296183].